Organism: Rattus norvegicus
Source: Rat Genome Database disease ontology annotations
Evidence codes: ISO sequence orthology

Genes annotated directly (1):
- Rfc1 (replication factor C subunit 1): ISO from CTD PMID:30926972

Disease: Bilateral Vestibulopathy
Impairment of the vestibular function of both inner ears which can cause difficulties with balance, gait, VERTIGO, and visual blurring.
Identifier: DOID:9006473
Synonyms: Bilateral Vestibular Deficiency; Bilateral Vestibular Insufficiency; Bilateral Vestibular Loss; Vestibular Areflexia
Parent terms: is a vestibular disease; is a Neurologic Manifestations
Child terms with annotated genes: cerebellar ataxia, neuropathy, and vestibular areflexia syndrome (1)
